ZSCAN4 (zinc finger and SCAN domain containing 4)
Homo sapiens, ChEA3 tissue library, prostate

Content: genes co-expressed with the factor in samples of this tissue

Co-expressed genes (300):
HDAC1P2, PLGLA, RP11-291L19.1, RP11-46A10.8, AC008280.1, RP11-760D2.13, RP11-488L18.6, RPL21P32, AC006994.1, RP11-448G4.2, MTND4P26, AC007279.2, PDCL3P6, SPATA46, AC094019.4, RP11-296O14.1, MTND3P10, POLHP1, RPL34P6, RP11-378J18.6, MTND5P35, MTND3P2, RP4-800M22.2, EEF1A1P32, AC005042.2,
RDH8, MTND5P30, AC092798.2, RP4-631H13.4, RP11-586E1.1, MTND5P18, AADACL3, TGIF2P1, RP11-439E19.6, ARPC3P2, VSX1, MTATP6P17, RP11-426K3.1, FUCA1P1, RP11-289A15.1, RP11-536L3.4, MTATP6P16, RP5-1087E8.2, AC073410.1, ECEL1P2, GS1-304P7.2, DUTP6, RPL23AP36, AKR7A2P1, TMSB10P1,
AC092641.2, CHCHD2P5, COX6CP14, AGPS-DT, MTCO2P16, FAM228A, RP11-173A6.2, AC067940.1, LAMTOR5P1, RP11-395P16.1, MTCO1P17, AC073415.2, MIA, AC074117.13, MTATP6P26, BANF1P4, RP11-690I21.1, RP11-739N20.3, MTCO3P17, AC105402.2, MTND5P19, CIAO2AP2, MTCO2P17, CTA-253N17.1, RPL18AP7,
EMX1, RP11-466F5.3, RP5-926E3.1, ABCG8, AC009303.3, AL132640.1, AC005539.2, RP11-565P22.6, CYCSP4, AC105402.3, PPP2R2DP1, MTND5P14, AC140076.1, AC013399.3, RP11-175B9.2, PDC, NXPH2, RP11-365O16.5, CTA-215D11.4, AC009336.19, RP4-612B18.1, AC093162.3, TPRX1, PGAM1P4, SEC13P1,
AC121251.1, BEST2, OR2L9P, AC114760.1, OR2T32P, NTSR2, RPL23AP23, MTCO1P21, OR2L1P, CHRND, ATP5MC2P3, USP29, RP11-537E18.1, ASS1P2, SSX5, AC012513.4, PHB1P11, RP11-479F13.1, C1orf146, RP4-800M22.4, RP11-565J7.1, KRT18P52, AC108463.2, RP11-562I5.2, RP11-287D1.3,
RP11-29H23.7, RP11-349N19.2, OR2L8, MTND6P24, RP13-1056D16.2, RP11-488L18.3, RP1-206D15.5, AC109829.1, RP11-68I18.2, CHCHD4P5, AK2P2, SULT1C2P2, SLC22A13, DPRXP1, RP1-102G20.4, MTND4LP14, SETP8, OR2AK2, RP11-1029M24.4, FO538757.2, GS1-115G20.2, AC064836.3, FANCD2OS, MTCO3P43, GHC-210E9.2,
RP11-393M18.5, LDHAP2, SETP9, HNRNPA1P59, EEF1B2P7, OR2L3, LCE5A, RP11-564A8.8, CLK3P2, RP11-363I22.3, CFAP141, MTND5P21, AC068042.1, AC073052.1, OR2L6P, OR2T8, RP11-311B14.1, HMGB1P27, UBBP2, RPL23AP92, AC073069.2, TAF13P2, AC074290.1, SLC22A14, OSTCP2,
KB-1592A4.16, CPO, MTCO1P54, LYZL4, RP4-775D17.1, RPS29P6, OR2M4, CTD-2342N23.2, AC110754.3, AC092162.2, AC108032.1, GLULP6, AC016717.1, RP5-1061H20.3, AC018867.1, RP11-107G24.3, FCRL4, RP11-32P22.1, IL19, MTND3P5, AC006461.2, RP11-548N1.1, ATP6V0E1P2, AC007559.1, RP3-435K13.1,
RP11-88L20.1, AC083855.5, OCLM, NDUFA3P3, SLAMF6P1, PCED1CP, FTH1P25, RP11-6C10.1, RP11-423F24.3, UQCRBP2, DYNLT3P2, AC104306.1, PTGES3P2, RP11-136C24.1, RP11-466F5.4, RP11-815I22.1, ECEL1P1, SULT6B1, AC068135.1, AC066692.3, SMARCE1P6, AC009477.7, SNRPFP4, GPR75-ASB3, RPL5P7,
CYCSP10, FDPSP1, PRR13P1, AC010150.1, AC098828.3, AC007256.5, DPPA3P1, SPMIP3, RP11-341N2.5, AC097523.1, RPS15AP12, MYL6BP1, C2orf66, SAP18P3, CTD-2272D18.2, NRBF2P2, KCNJ9, RP11-585F1.6, AC017078.1, DPPA2P2, OR2L2, RP11-134C1.1, RP4-597J3.1, NHLH1, LYARP1,
AC008171.1, TMEM150B, BOLA2P2, RP11-27M5.1, DUSP5P1, ARSF, SNX18P4, DRC7, RPL23AP60, LYG2, RP11-267J23.1, RP11-512G4.1, RP11-77O7.1, RP11-366M4.11, KRT18P17, KRT8P15, OR7E121P, RPS7P3, MTND3P17, FOXE3, OR7E28P, MTND4P23, AC093142.2, NBPF5P, MIX23P3,
AC069154.4, LIMS4, GMCL1P2, GABRR1, RP11-55K22.2, WDR64, NPM1P48, AC079248.1, CLRN1, PP2D1, CTD-2248H3.1, RP11-21M7.2, TPMTP2, MTND5P28, ERO1B, CCDC73, PNPLA5, HNRNPA1P47, FTH1P3, IGHVII-23-1, GCKR, SETP10, VWC2L, RP11-382D8.3, OR13Z2P
